Organism: Dictyostelium discoideum
Source: Gene Ontology annotations
Aspect: biological process
Evidence codes: IMP mutant phenotype

Genes annotated directly (1):
- rrpC (RNA-directed RNA polymerase): acts upstream of or within, IMP PMID:24369430

GO term: 5' transitive RNA interference
An RNA interference where the silencing signal spreads 5' along the target mRNA, outside of the initial target sequence. Typically involves the formation of secondary siRNAs formed when the initial mRNA target sequence functions as a template for 5' to 3' synthesis of new dsRNA.
Identifier: GO:1990514
Parent terms: is a transitive RNA interference
